Uterine Polyp
Homo sapiens, Enrichr library DisGeNET

Set type: genes associated with a disease
Resource: https://www.disgenet.org

Genes (13):
- HOXA11 (homeobox A11)
- TNF (tumor necrosis factor)
- MLH1 (mutL homolog 1)
- HOXA10 (homeobox A10)
- KIT (KIT proto-oncogene, receptor tyrosine kinase)
- CTNNB1 (catenin beta 1)
- BCL2 (BCL2 apoptosis regulator)
- HMGA2 (high mobility group AT-hook 2)
- RBP1 (retinol binding protein 1)
- HMGA1 (high mobility group AT-hook 1)
- CYP19A1 (cytochrome P450 family 19 subfamily A member 1)
- CDC73 (cell division cycle 73)
- ESR2 (estrogen receptor 2)
